Thalassoica antarctica: curated Gene Ontology annotations
Source: UniProt-GOA
Evidence codes: ISS sequence or structural similarity

mitochondrial inner membrane (cellular component, GO:0005743)
- MT-CYB (Cytochrome b): located in, ISS
